Organism: Homo sapiens
Source: DISEASES (Jensen lab), knowledge channel; confidence from 1 to 5

Genes annotated directly (1):
- PRKAG2 (protein kinase AMP-activated non-catalytic subunit gamma 2): confidence 5, MedlinePlus

Term: Wolff-Parkinson-White syndrome
A form of ventricular pre-excitation characterized by a short PR interval and a long QRS interval with a delta wave. In this syndrome, atrial impulses are abnormally conducted to the HEART VENTRICLES via an ACCESSORY CONDUCTING PATHWAY that is located between the wall of the right or left atria and the ventricles, also known as a BUNDLE OF KENT. The inherited form can be caused by mutation of PRKAG2 gene encoding a gamma-2 regulatory subunit of AMP-activated protein kinase.
Identifier: DOID:384
Synonyms: anomalous atrioventricular excitation; anomalous A-V excitation; anomalous ventricular excitation syndrome; Auriculoventricular Accessory Pathway Syndrome; False Bundle-Branch Block Syndrome; Ventricular Pre-Excitation with Arrhythmia
Parent terms: is a heart conduction disease; is a congenital heart disease; is a Pre-Excitation Syndromes
